DALRD3
Homo sapiens, miEAA, NPInter mature

microRNAs (22):
- hsa-miR-1178-3p
- hsa-miR-1224-3p
- hsa-miR-1233-3p
- hsa-miR-1250-5p
- hsa-miR-125a-3p
- hsa-miR-125b-1-3p
- hsa-miR-1269a
- hsa-miR-1282
- hsa-miR-1288-3p
- hsa-miR-1306-3p
- hsa-miR-205-3p
- hsa-miR-221-3p
- hsa-miR-222-3p
- hsa-miR-3151-5p
- hsa-miR-3176
- hsa-miR-4253
- hsa-miR-4319
- hsa-miR-455-3p
- hsa-miR-550a-5p
- hsa-miR-571
- hsa-miR-588
- hsa-miR-892a
